larval dopaminergic DM neuron
Drosophila melanogaster, Alliance of Genome Resources curated wild-type expression

Dopaminergic neuron located whose cell body is located in the dorsomedial protocerebrum of the larval brain. There are 8 neurons in this cluster.

Identifier: FBbt:00110331
Synonyms: anteromedial neuron; DM neuron
Parent terms: is a supraesophageal ganglion neuron; is a larval dopaminergic neuron; is a larval CNS neuron
Child terms with annotated genes: larval dopaminergic DM1 neuron (1)

Genes expressed here (1):
- ple (pale): (third instar larval stage, immunohistochemistry) PMID:26877086
